protein quality control for misfolded or incompletely synthesized proteins
Pseudomonas aeruginosa PAO1, Gene Ontology annotations

The chemical reactions and pathways resulting in the breakdown of misfolded or attenuated proteins.

Identifier: GO:0006515
Synonyms: degradation of misfolded or incompletely synthesized proteins; misfolded or incompletely synthesized protein breakdown; misfolded or incompletely synthesized protein catabolic process; misfolded or incompletely synthesized protein catabolism; misfolded or incompletely synthesized protein degradation; protein quality control (PQC)
Parent terms: is a protein catabolic process
Aspect: biological process
Evidence codes: IBA biological aspect of ancestor; IEA electronic annotation

Genes annotated directly (3):
- lon (Lon protease): involved in, IEA
- PA0779 (ATP-dependent protease): involved in, IBA; IEA
- PA4672 (peptidyl-tRNA hydrolase): involved in, IEA

Genes annotated directly: involved in, IBA (4):
clpP1 PA2189 PA4632 PA3326
